# niclosamide

Organism: Homo sapiens
Source: DSigDB
Evidence: approved drug, PubChem bioassay activity

Targets (49):
- NR0B1 (nuclear receptor subfamily 0 group B member 1)
- MTOR (mechanistic target of rapamycin kinase): Potency 1.1668 uM; Potency 2.0749 uM
- ATAD5 (ATPase family AAA domain containing 5): Potency 0.075 uM
- IDH1 (isocitrate dehydrogenase (NADP(+)) 1): Potency 0.3663 uM
- TDP1 (tyrosyl-DNA phosphodiesterase 1): Potency 0.1679 uM; Potency 0.5805 uM; Potency 0.5957 uM; Potency 2.9093 uM
- GNAS (GNAS complex locus): Potency 1.9953 uM
- IL1B (interleukin 1 beta)
- CYP19A1 (cytochrome P450 family 19 subfamily A member 1): Potency 1.9331 uM
- SENP6 (SUMO specific peptidase 6)
- THPO (thrombopoietin): Potency 0.1 uM
- RXRA (retinoid X receptor alpha): Potency 2.5119 uM
- GMNN (geminin DNA replication inhibitor): Potency 0.3162 uM; Potency 3.1623 uM
- NPC1 (NPC intracellular cholesterol transporter 1): Potency 0.0398 uM; Potency 0.0651 uM
- CYP2D6 (cytochrome P450 family 2 subfamily D member 6 (gene/pseudogene)): Potency 31.6228 uM
- HIF1A (hypoxia inducible factor 1 subunit alpha): Potency 2.5119 uM
- MAPT (microtubule associated protein tau): Potency 7.0795 uM
- BRCA1 (BRCA1 DNA repair associated)
- NFE2L2 (NFE2 like bZIP transcription factor 2): Potency 3.0638 uM
- RAB9A (RAB9A, member RAS oncogene family): Potency 0.1 uM
- TP53 (tumor protein p53): Potency 0.2985 uM; Ratio Potency (uM) 0.473079 uM; Ratio Potency (uM) 0.485577 uM; Potency 0.5012 uM
- DRD1 (dopamine receptor D1)
- BARD1 (BRCA1 associated RING domain 1)
- MITF (melanocyte inducing transcription factor)
- TNFRSF10B (TNF receptor superfamily member 10b)
- CFTR (CF transmembrane conductance regulator)
- MDM4 (MDM4 regulator of p53)
- GCK (glucokinase)
- CYP1A2 (cytochrome P450 family 1 subfamily A member 2)
- AHR (aryl hydrocarbon receptor): AhR Potency (uM) 0.181246 uM; AhR Potency (uM) 0.193312 uM; Potency 0.2113 uM; Potency 1.4125 uM
- SMN1 (survival of motor neuron 1, telomeric)
- SENP8 (SUMO peptidase family member, NEDD8 specific)
- MDM2 (MDM2 proto-oncogene)
- ESR1 (estrogen receptor 1): Potency 0.8413 uM; ER Potency (uM) 0.943918 uM
- OXTR (oxytocin receptor)
- CYP3A4 (cytochrome P450 family 3 subfamily A member 4): Potency 3.1623 uM; Potency 15.8489 uM
- SMN2 (survival of motor neuron 2, centromeric): Potency 0.1259 uM; Potency 25.1189 uM
- CRHBP (corticotropin releasing hormone binding protein)
- STAT3 (signal transducer and activator of transcription 3): IC50 0.25 uM
- STK33 (serine/threonine kinase 33)
- SENP7 (SUMO specific peptidase 7)
- HCRTR1 (hypocretin receptor 1)
- NLRP3 (NLR family pyrin domain containing 3)
- TSHR (thyroid stimulating hormone receptor): Potency 0.3381 uM; Potency 0.5012 uM; Potency 1.0 uM
- FZD1 (frizzled class receptor 1)
- ATXN2 (ataxin 2): Potency 3.9811 uM
- ACP1 (acid phosphatase 1)
- CYP2C9 (cytochrome P450 family 2 subfamily C member 9): Potency 0.631 uM; Potency 2.5119 uM
- PKM (pyruvate kinase M1/2): Potency 3.1623 uM
- CRHR2 (corticotropin releasing hormone receptor 2)
